Set: Wolf-Hirschhorn Syndrome
Organism: Homo sapiens
Source: Enrichr library GeDiPNet 2023
Set type: genes associated with a disease
Resource: http://gedipnet.bicnirrh.res.in/

Genes (9):
- CPLX1 (complexin 1)
- CTBP1 (C-terminal binding protein 1)
- FGFRL1 (fibroblast growth factor receptor like 1)
- LETM1 (leucine zipper and EF-hand containing transmembrane protein 1)
- MSX1 (msh homeobox 1)
- NELFA (negative elongation factor complex member A)
- NSD2 (nuclear receptor binding SET domain protein 2)
- WHCR (Wolf-Hirschhorn syndrome)
- WTRS
